Organism: Homo sapiens
Source: miEAA, NPInter precursor

microRNAs (4):
hsa-mir-150, hsa-mir-196a-2, hsa-mir-206, hsa-mir-411

microRNA set: NONHSAG003508
